Organism: Saccharomyces cerevisiae S288C
Source: Saccharomyces Genome Database phenotype annotations

Genes whose perturbation gives this phenotype (1):
- CRM1 (exportin CRM1): conditional, classical genetics PMID:11352936; conditional, classical genetics, weak, infrequent nuclear accumulation of poly(A)+ RNA PMID:11352936

Phenotype: nuclear export: decreased (leptomycin B)
Parent terms: is a nuclear export: decreased
